Organism: Homo sapiens
Source: miEAA, miRPathDB GO Molecular function mature

microRNAs (2):
- hsa-miR-34a-5p
- hsa-miR-629-3p

microRNA set: peptidase activator activity involved in apoptotic process
